Organism: Aspergillus nidulans FGSC A4
Source: Gene Ontology annotations
Aspect: biological process
Evidence codes: IBA biological aspect of ancestor; IEA electronic annotation

Genes annotated directly (3):
- ANIA_10771 (L-threonylcarbamoyladenylate synthase): involved in, IBA; IEA
- kae1 (tRNA N6-adenosine threonylcarbamoyltransferase): involved in, IEA
- ANIA_08780 (uncharacterized protein): involved in, IEA

GO term: tRNA threonylcarbamoyladenosine modification
The attachment of a carbonyl group and a threonine to the amino group of the adenine residue immediately 3' of the anticodon, in tRNAs that decode ANN codons (where N is any base).
Identifier: GO:0002949
Synonyms: t6A biosynthesis; t6A biosynthetic process; t6A tRNA modification; threonylcarbamoyladenosine anabolism; threonylcarbamoyladenosine biosynthesis; threonylcarbamoyladenosine biosynthetic process
Parent terms: is a tRNA modification
Child terms with annotated genes: mitochondrial tRNA threonylcarbamoyladenosine modification (1)
